Factor: CENPA (centromere protein A) (part 2 of 4)
Species: Homo sapiens
Database: GTRD 20.06
Method: at least one ChIP-seq meta-cluster of the factor in the promoter, -1000 to +100 bp from the transcription start site

Bound genes, continued:
VCF1 TLN1 CDK16 ENSG00000270864 TANGO6 HEY1 DNAH5 GBA1 GPCPD1 HAPSTR1 ACAA1 STMN1 ACTR3B MAP3K20 TBXAS1 LINC03033 NXPH3 ZNF426-DT AKIRIN1 VWA3B SNAI2 MICAL3 ABHD6 CARD19 DMWD
ADRA2B ZNF780B ENSG00000266673 KCTD9 EFEMP2 PSMD10P3 AC010504.1 SKP2 AP5S1 LRRC37A5P CTXN2 ENSG00000258539 FGFR1 PALMD ODAD3 ENSG00000270562 PPP6R3 LRRC47 LINC02473 PIP5KL1 RP9 CRADD WDR4 PRKCE CCNJL
ENSG00000152926 MCM8 ENSG00000272762 IPO5 SLC5A6 FAM120AOS SPATS2L TUBB4B PIGU MYO10 AC242426.2 PPP4C IGFL4 WIPI1 RN7SL299P PMS2P4 PYGO2 MCC DHRS4L2 MIR4726 SIL1 LINC01431 COX8A HINT1 CFTRP2
ATP6V0B ANXA4 ENSG00000237352 ENSG00000228201 FCHSD2 ZNF223 AC025165.5 CWC25 TNPO1 LINC02225 LARP4B CARD10 RNU6-1181P RPL22 AL034374.1 AC106028.5 C1QTNF4 IARS2 TNFRSF10A-DT TRAV13-2 LIMK1 CHD6 KIAA1586 ENSG00000248949 ATR
PROSER3 SPAG9 CANT1 LOC101929408 MVP SLC12A6 IFT52 ARHGAP27 ENSG00000186448 MACC1-OT1 SHTN1 ENSG00000251151 AC055758.1 CELF6 PCYT2 CPVL ENSG00000255401 AC008406.1 APC2 ENSG00000236504 MRPS21 NUF2 PCK2 MT-ND6 SNORA21
SAMD11 MTG2 RANBP3 SCARNA16 NPTN TLR5 TRIM52 DUSP19 CCNO INPP5K SLC38A10 MICAL2 ENSG00000260526 SLC35G1 ENSG00000238290 ENSG00000214433 B3GALT2 JMJD7 VHL GATA3 MDH2 EIF4ENIF1 GABBR2 MT-ND2 RAPGEF1
HLTF-AS1 AC010271.2 PVR ENSG00000279422 VPS41 LOC105371062 HHEX CALR EFCAB14 LSM1 MEAF6 GNPTG RNU6-1069P KLHL27 ENSG00000267322 AC133485.2 DOCK4 PPM1B FAM120A ENSG00000270477 FAM222A BRCC3 CT70 DPH7 LAMA2
ENSG00000255507 FZD5 ATP5PF MZT2B RCAN1 EHBP1L1 VSIG10 SPTBN4 SDK2-AS1 DIAPH1 ENSG00000187481 LINC01585 ENSG00000260341 ARHGDIA EIF2S2 CDC42EP5 AP001267.4 RAP1B SEC31A GTF2B LINC02010 SDHAF2 GSTM3 TUBA1B RGL2
ATP5F1D VN1R90P ENSG00000279140 ZSCAN5A-AS1 HJV WNK1 PEA15 AC015967.1 SPRYD4 CXCL2 AC010336.2 SNRPD1 ENSG00000258463 ARHGAP22 DDIAS ARHGEF9 MARF1 AHR DCUN1D2 PHGDH FKBP11 TCERG1 DCAF13 ZFP36 PEX11G
TMEM132A PLCZ1 ZC3H7B ENSG00000277269 SNHG19 MIR4727 INSIG1 MIOS TP63 AC092944.1 S100A11 CAST MTHFD1 CP CSNK2A1 ACTN1 TXLNB ENSG00000277304 YLPM1 PIK3R4 RIPK1 THRA AC010198.1 KIAA1143 ENSG00000244879
GRIA4 G2E3 ENSG00000279628 LHX2 RNASEK-C17orf49 NSUN4 MZT2A ZKSCAN1 RNASEH2A GALT SACK1D ITGB1 ZNF594 VPS9D1 ALG12 LINC02015 ENSG00000258552 PDE4A TOMM22 DDX11-AS1 LEPROT SRP9 ESYT2 ZNF317 CREB5
PDCD6 ENSG00000273784 ENSG00000228393 SP6 LINC00254 NOTCH1 IL10RB CCNG2 ENSG00000249776 MIR3926-1 COA5 MRPL22 SNORD45C CHURC1-FNTB CENPX ARL4A SELENOV TCF7L2 ART5 TMOD2 AL139412.1 LINC01962 GTSE1 RNU6ATAC32P LINC02104
PRPF6 ADGRE5 NAGPA RERE PLD6 KIF20A PGBD2 ENSG00000278977 SRGAP2C TXLNG SRP14 TMEM127 SAP30L GGNBP2 RPS20 NDUFC2-KCTD14 DEGS1 RIMS1 TMEM168 ENSG00000274322 SPAG5 ENSG00000273654 SPIN4 LMTK1 P3H1
ENSG00000250519 DOC2A VEZF1 TMEM126A MELTF PRPF40B MINDY4 BCKDK TRAV13-1 LINC02026 FXR1 KCTD16 MAGI2-AS3 RSBN1 FBN3 PARD6B IMPDH2 TBC1D8-AS1 FIP1L1 ALDH3A2 LINC01825 LINC01684 ENSG00000271888 SLC9A6 SLC35D2
SLC60A2 SLC38A5 TXNDC17 POMT2 AL627171.1 RPL5P24 TM4SF18 DNAJA4 ENSG00000267047 CEMIP2 AMZ2 ARHGAP45 KDM7A-DT LINC02321 ZNF484 ENSG00000225039 UNC5B AC114501.3 ERCC6L2 EPHB4 ASB5 FHL1P1 RTL10 ADM SLC44A2
TMEM263 SAP30BP-AS1 TIPARP PIGF SNORD104 LIAS TTC14 KIF21A ENSG00000247199 CDK11A FAM8A1 PTCD2 ENSG00000237592 SERTAD4 CYTIP MTLN ZNF354A ITSN2 TGOLN2 H3-3B USP33 ACAP2 NRIP1 SLC2A13 TMEM120A
STUB1-DT GLRX2 EPS8L1 RFESD AHCYL1 PIERCE1 SLC25A23 ADD3-AS1 ENSG00000279865 AC108058.1 ENSG00000259490 DHX8 RNF19A VWA7 MFAP5 CHML WDR82 DCUN1D3 LSR WDR62 MAP1A MELK SEPSECS PER1 MAPK7
AC069285.2 GPR146 FZD8 AC055716.3 PLD2 ZDHHC24 PHF12 OXCT1 MIR1293 TPST1 ATP13A3 STXBP3 ENSG00000259621 LAS1L HEATR5A-DT MIATNB SSBP2 OGN AMFR ABCC3 ENSG00000271991 ENSG00000268951 ARMC6 MRPL44 PAK2
RPL21P21 HINFP CBFA2T2 SNHG25 PPFIA1 TM2D3 CLPB BCL2L1 UBXN7 DLGAP4 PSTPIP1 PIGM ABHD8 C9orf78 ITGA1 AP001172.2 MIR4289 ENSG00000262879 SLC25A11 PDCD5 METTL17 FAM111A ENSG00000268614 CDC42 TAF5L
AKAP7 RNF126 LETM2 TCF12 AP1AR ENSG00000283179 BTN3A2 DRC12 CPSF6 AL513314.1 ZCWPW1 PDZD7 ZNF692 ENSG00000245552 ENSG00000213644 RNF11 EXOSC9 PSMC3IP HSD3BP2 ABHD14B ZNF821 AC010336.3 GNL1 RASGRF2 TCEANC
POLR3E MIS18BP1 HIST2H2AA3 ENSG00000175170 CAV1 CEP57L1 DBF4B ZDHHC8BP FBXO30 ZC3H6 CUEDC2 MTBP PLEKHF2 ZNF668 TUBG1 FANCD2 SBDS RNU6-993P RAB3GAP1 ATP6V0A1 AC009093.4 LOC124903670 SLC9A4 ZNF584 POLG
PBK C1orf35 FFAR2 SLC39A2 LOC124906002 HUWE1 ENSG00000177738 SEPTIN1 H2AC7 ENSG00000251131 MUS81 KIF14 ENSG00000119812 RNF168 ENSG00000259424 TBC1D16 MAP3K3 ARHGAP35 MAD2L2 ENSG00000270299 RNF10 FHIP1B PFDN1 TMBIM1 PDCD2L
ENSG00000278513 DNAJC21 LOC124901619 MYBPC1 CFDP1 GOLGA4 AC120498.9 TPD52L2 HSD17B13 DUX4L34 ENSG00000280265 AC144450.1 ENSG00000267165 ODR4 ENSG00000196295 COBL ZNF701 PLAC8 ENSG00000267582 RPL37 CLEC12B SLC25A33 SREK1IP1 FCRL3-AS1 ADSS2
RNU6-796P ENSG00000278964 FLVCR1 MAP4K2 DCAF7 VAMP1 ANKRD20A8P IQCJ ZNF14 MSTO1 RPS2 LRRC52-AS1 RNU12 RIBC1 TRAF2 CRYBA1 ADPGK TRIM68 ADAP1 AC118755.1 OMA1 CRY2 MIR199A1 CCND1 IFT140
ENSG00000279742 CD109 MIR4449 EIF3D EXTL2 ALG1L9P RN7SL757P SLC2AXP1 ENSG00000237934 MYL5 NOC2L AC090559.2 CEP104 C4orf54 LOC100420647 PIGS KAT6B STRC SLFN5 GAPLINC PUS1 GALNT16 FSCN2 LINC02901 PCID2
OR9G4 ABTB1 C1GALT1C1 ENSG00000251537 AC012615.1 LOC124903523 GEMIN6 ENSG00000197912 ELL3 NMRAL2P ENSG00000266973 THOC5 IFRD2 ENSG00000273331 LYRM7 ACTL6A UBE2E2 GLB1 MYO1F ZNF321P DRG2 OR4A7P CCP110 MCM10 BSNDP4
SLC22A23 CTR9 ENSG00000243744 LINC01907 PLCB3 KIFC3 PELO-AS1 AL157813.1 PGCKA1 EFR3B GPR87 AC010333.3 ENSG00000259564 C2orf78 TRAM1 PDCD7 MIR6090 SMARCC2 IPO13 SP2 ZNF19 GTF2H4 AC080013.5 CBX3P2 SNHG17
ENSG00000233661 DNAJC28 TAF12 DCAF12 UTP11 C1QTNF1 ENSG00000244479 ZFYVE1 GLYCTK BTRC MDFI EFNA3 ETFA ZNF277-AS1 TFE3 SNORA50C MRPL10 ADD1 ENSG00000251999 CRISPLD2 MUTYH CHCHD3 KLF9 CHD3 PTPN9
AP4M1 ENSG00000264300 C11orf58 ELP5 LRRTM4-AS1 GTF2A2 USP43 TPRG1L EID1 LRP3 AC027373.1 LRRCC1 AC084871.1 ZFAND5 CYCS FAM161A MICB ELAC2 BCAM ZNF250 TMEM248 VEGFD LAMTOR5 LINC00839 TMC4
RUBCN PIGG RNFT1 WDR47 AC006581.2 ENSG00000253654 CD63 MTND5P7 LRP8 PGM2 THAP8 JPX TRAV8-2 ENSG00000261349 TMEM139 ERG UBXN2A DCAF8 KLRC3 KDM4A SYBU ZFP42 RPL11 NSD3 TSLIG3B
TIGD2 ERC1 NEK8 WDR86-AS1 OR5AZ1P CASK ASXL1 ENSG00000115239 ATOX1 INPP5B MFAP4 COX6CP7 PTPN23 KDM2B CHI3L2 SCAF1 RPL32P22 HENMT1 SRPRA CSF3R PPM1L WDR41 SET WDTC1 CTNNBIP1
AP4S1 ADAM11 ENSG00000197943 NUP205 LOC101927608 FAM114A1 MAP3K9-DT PRKDC CRYBG3 ENSG00000278144 MSL2 LOC105369885 ZBTB38 ENSG00000225727 SNHG31 GPATCH2L DHX15 FAM66C AL008718.2 GOLM2 RPL18 RAP2A RNU6-978P ANAPC15 ENSG00000229666
TRPT1 UBALD2 SHPK ENSG00000232022 CDKL1 ADPGK-AS1 AKR1B15 ENSG00000253198 LOC101927413 SLC27A4 CXCL8 THEM6 SWAP70 ANKRD36 ZNF789 TSLIG1 NUBP2 C1D WNT2B ENSG00000176700 DCXR NUMA1 RAPGEF4 MRPS31P5 RPS13P4
LINC00466 ENSG00000236750 ENSG00000257680 ZNF774 ENSG00000282827 MVK C1QTNF12 ST20 HYPK LTBR SCIN EEF1B2 ENSG00000279708 MADCAM1 AC124067.2 ZC3H3 VMA12 MXD3 BEND3 KAT5 GPANK1 HSPD1 TSC22D1 ARSA RBM27-POU4F3
ALAS2 PITX1-AS1 CTNNAL1 BRSK2 RAB3D BNC2 PTPRU RFX5 AGPAT1 SERTAD2 ENSG00000256950 OR10J8P AC106028.4 ACOT13 ENSG00000260669 XBP1 NBPF25P DMKN NDUFAF6 TLE4 PLEKHA3 TMC7 AC087311.2 EYA1 ADGRV1
LPCAT4 OSBP2 RPS16 ANKRD20A11P PTPRF PPARG FERMT2 MIR3193 ZNF432 AC092295.1 IQSEC1 GRIPAP1 IFIT1 HRH1 LSM5 RN7SL521P GSDMD COQ2 OR5M4P ENSG00000258704 TMEM131 PGBD5 GK5 ACTR2 RPPH1
MYLIP SP140L BDKRB2 PFAS PML ADISSP ACAD10 AC012409.1 ZBTB37 DCAF8-DT AEBP2 ANP32B CEPT1 TMX2-CTNND1 AKT1S1 ITPKA CEBPG PHACTR4 LOC105372988 FAM107B HS3ST3A1 CEP290 MCM7 TAB1 TLR4
PTPRM DIO1 CIC ELF2 TRIM59-IFT80 MIR3934 CYC1 TWF2-DT ENSG00000252409 FLRT3 PRCP PLEKHA8P1 GS1-24F4.2 KCTD7 SMIM13 SULF1 NCAPD2 TTC3 ENSG00000233509 ENSG00000259577 MANBAL LCN10 ARHGDIB LINC00160 AC015878.2
WEE1 UBE2D3 GOLPH3L RPL29P34 IDO2 CATSPERD GALNT2 AL161937.1 TM2D1 ATXN7L1 LOC124904686 RNU6-89P TLCD1 CIB2 SLC49A4 ENSG00000283005 DAXX GINS1 ZNF850-DT DFFA MUCL1 SORD ATP6V1F OR6C70 ENSG00000237118
CTNS ENSG00000233732 ODAD4 TMEM138 TAX1BP1-AS1 DYNLL1 IQCE PICSAR NR1D1 EIF3F SMARCD1 MORN1 GTF3C2-AS2 CUL2 ENSG00000264488 FASN STRAP LATS2 RGS9BP ENSG00000271855 PHKG2 TMEM170A SNHG16 AC092279.1 TMX3
JARID2-AS1 MPDU1 RTEL1 ENSG00000254070 TRIAP1 AL158835.2 ENSG00000261147 KCNQ1 RNU1-38P CLDN16 GOT2 MYO9A ENSG00000171570 DHX29 ABHD12 STK16 CYP51A1 GARRE1 MED20 PRKRIP1 NTN3 TM7SF3 AP002433.1 TSTD3 ORMDL1
EIF3H GATA2 POLH COPZ1 MIR181A2HG TXLNA ANKRD29 DDX52 SH2B1 NAV2 TRAF3IP2-AS1 RASGRF1 TRIM36 PLK4 PLA2G12A RDUR PUS7 ENSG00000269516 RNU4-73P LOC105371430 VMA21 EXOSC4 H3P42 NACA4P TCF19
FOXRED2 RN7SL2 TRIP4 SESN3 GATB SYF2 TRIP10 SNX15 SPATA4 SERINC4 CASP8 GARNL3 LYSMD1 CISD1 AC010547.2 PSPC1 ATF3 CDK18 ATP6V0D1 ZNF680 MYBL1 BANF1 ENSG00000259943 MLH1 NCDN
COBLL1 ENSG00000279322 ATP5MC2 KLRG1 NPFF CCDC92B NFATC3 LMAN1L AC079801.1 THAP7 MFSD6 NPAS4 ENKUR FBXL3 ERI3 ENSG00000215158 PDE4DIP VPS36 KDM5B NOMO1 GBX2 PLBD1 IPO9-AS1 CDIP1 ADNP
KLRD1 AC124067.4 CCDC92 PPP1R3F ATP6V1G2 LOC101927847 ENSG00000259910 PELO ELOVL5 TP53I13 FKBPL ZNF785 ECM1 LINC01504 ARMH2 MROH7 ENSG00000258728 OXLD1 CREB3L2-AS1 TSPAN14 DUSP6 TASOR2 LMNB2 COXFA4 EBF1
TGIF2 AC025811.1 YIPF2 PTEN TIGD4 LINC01224 PNPLA3 MTCH2 DNASE1L1 IQCH-AS1 SUPT6H CBARP CCDC34 IL23A AC092265.1 AL049597.2 VKORC1 ENSG00000270607 CLDN7 FBXL5 AL592494.2 MIR6512 AC020891.1 ZNF276 ZNF48
CPA6 SPX MTCO1P5 BCL2L1-AS1 RNU6-9 OR4A8 USP2 OPTN LINC01526 RAN ENSG00000224719 DGKA AJ009632.1 AC007786.2 ENSG00000280132 MOB3B DCTN4 COP1 OSGEPL1 ADGRL2 ADD3 GPATCH4 AL009181.1 DIXDC1 ST6GALNAC2
AC016722.3 SRM AC048341.2 PPP1R13B-DT MIR3678 PLPP1 LINC00173 AP3M1 DZIP3 ENSG00000269939 ENSG00000259522 UGDH-AS1 ABCC5-AS1 ISOC1 TACC3 TGILR GPHN METTL27 LOC124900409 PIK3IP1 HEIH CALD1 LINC02615 AC026202.3 MIS18A
FAM133GP ENSG00000228174 POMGNT2 GRINA ENSG00000266441 SRD5A3-AS1 RPL36AL DEFB121 BCLAF1P2 ZFHX4-AS1 MPZL1 MICU2 TVP23A RNU5E-1 ENSG00000186854 GEM LINC02941 C4orf36 C1QL1 ENSG00000235035 MRPL20-AS1 POLR3GL ZMYM1 PODXL NR2F2
AKAP12 TGFBR3L USP15 PPP4R3A NKX3-2 CBX5 UBAC1 AC010761.6 GOT1 AMOTL1 MED10 RPS23P5 ZYG11A ENSG00000260742 SLC36A4 NBR2 SMYD5 CLCF1 TMEM50A LRRC8E CHP1 hsa-mir-423 TMC8 LIN37 NTSR1
ANAPC11 AC135048.2 TEX50 NPHS1 LEMD3 PSPH RNU7-27P OLFML3 APOO TADA3 ENSG00000254297 DUSP10 ITPR3 TEDC1 ZNF311 ZFHX3 THOP1 ANXA2R-AS1 SLC50A1 P2RY8 TBC1D10A C2orf15 CEP63 LMO7 AC012555.2
EIF4G2 ENSG00000259251 SNX18 CENPK ZMYND19 ABHD13 ORC6 AC018442.2 TBC1D20 TRAPPC9 STX17 ENSG00000218980 KCTD5 CNBP HOXA5 ABCG1 NEURL4 PYCARD-AS1 PKD2L2 MAGI1 ENSG00000253552 LOC389602 ANKRD36B FZD6 RN7SL431P
FHL2 COMMD10 ENSG00000258253 LINC02352 LRRFIP1 AL355472.3 ENSG00000224505 PPM1J ENSG00000248668 TTC19 SLC25A32 PCSK9 BTBD3 ENSG00000232098 TFAM ASAP2 MFSD2A SFXN5 PSMG4 ENSG00000272772 RPS27AP6 AC020910.5 UBQLN2 CTTN GPRC5D-AS1
AC019254.1 USP31 FICD SPOP PLK3 RIPOR3 PKNOX1 PIK3C2B CLDN14-AS1 SFR1 QPCT SLC47A2 HPS1 LYRM9 SLF1 FBXL9P SNRNP27 SERHL2 MTA3 CAPRIN1 DCTN1 HNRNPA0 VWA5B2 POLR2J3-UPK3BL2 SMG1P1
ENSG00000237383 ARL15 SLC38A2-AS1 MORF4L1 RNF220 STPG1 ENSG00000164393 IDI2-AS1 DAW1 OAZ2 IREB2 ENSG00000232594 PIGP AURKB ABR ENSG00000260537 INTS10 ATXN7L3 UBXN11 C2orf42 PRDM10-DT GSTM4 SF1 RPL8P5 CPLANE1
KDM1B ENSG00000279257 TMEM182 SMARCD2 ABHD3 DNAAF3 TNK2 ENSG00000259347 SPIN2B ATPAF2 HES7 TNRC6C GSDME AC007496.2 CDCP2 ENSG00000245526 ZNF292 PCMT1 BDH2 MT-CO2 GSN UTP18 WSB1 ENSG00000228238 NCAPG2
SPTLC1P1 SLC12A4 ZNF37A ENSG00000279993 FZD9 KXD1 IL1A CAPN7 STK40 NQO2-AS1 ENSG00000154874 ZC3H15 SUGP2 SLC18B1 MCFD2 COL4A2 NTN4 LATS1 PRIM2 PUSL1 GPR161 CCT4 CTPS2 ARF4 MPP3
SAC3D1 TRNAU1AP TEX14BP FGFBP3 Metazoa_SRP PARK7 POLA2 SDE2 MACROD2 GBP2 ZNF652-AS1 JARID2 TPD52 WDR37 TBCC EHMT1 INO80E GDPD1 TMEM120B AC017104.3 METTL13 CASTOR3P ADGRE3 MAPKAPK5 ENSG00000253217
NOL3 TM2D2 PURA ENSG00000249540 AC018761.2 TMC1 AC126773.6 ENSG00000259459 ENSG00000263017 ENSG00000246250 SLC35C1 CAMLG TSPAN32 TMEM71 TMEM150A TRAV8-3 TRIM50 COPS7A ENSG00000254363 C1orf50 ATAD2B UPF1 MTMR2 ESCO1 PTCD3
MNAT1 DIPK1A ENSG00000250264 AP003031.1 ITGB5 TRMT1L RPL41 FAM174A ZNF747-DT ADNP2 TUBAL3 SMAD3 CSPG4 TYK2 KBTBD11 HROB KLC3 AL031665.2 C2 TIMM29 CLMP SPICP4 ARMC7 ZNF782 AL592494.1
CHEK2 PSRC1 SERPINE1 DBIL5P LINC02223 REST ETFBKMT CDKN1B SLEAR CILK1 WNT5A AC093484.4 AL357033.3 NDUFA6 ATP10D LOC105372832 ENSG00000261459 PCNX4 AL137071.1 EFCAB13 MAT2B BPNT1 AL118556.1 YKT6 ZNF37BP
FNDC3B ENSG00000249590 AL513321.2 ATP8B4 GNAO1 HCG20 MIB2 SIAH1 KIAA1671 SMARCD3 MICOS13 FOXS1 PPP2R5E B3GNT5 PPDPF RBL2 FRMD4B LYSMD3 OSGEPL1-AS1 GABARAPL2 CLTB MCM6 NUDT16L1 FRYL ARPC2
ENSG00000132832 SPIDR GORAB SDHC PLCG1 RAB30-DT RBM5 ENSG00000240790 DSEL ATP8B2 BORCS7 NUDT16-DT SGTB ZNF182 AL022157.1 STIM1-AS1 KLF16 KBTBD6 ENSG00000256591 C12orf57 FRRS1 KRT15 UBL7-DT AP002815.1 YBX2
TPR ZSCAN26 CHD8 ENSG00000279881 ASAP3 VOPP1 STRADB FAM227A ZSCAN32 IFRD1 DOLK SNORD56B MBOAT7 RAD1 ENSG00000255872 AL139099.1 TRMO CCT5 DENND1A GMPPB ZNF592 GDF15 AUNIP TTLL1 TMBIM4
LINC01970 ITGA10 PLA2G6 SLC31A1 RFNG LIMA1 HSD17B12 AMACR PPFIBP1 TBCA DDX19A KATNB1 KAT8 TMEM105 PPME1 PSEN2 GATA6 H1-9P MLF2 KBTBD11-OT1 RUSC1 PPP3CB-AS1 PRR30 KLHL11 TMEM219
LOC105370061 BHLHE40 AC016526.4 TSPAN17 BX649601.1 TOMM20 PEX6 GADD45A EPB41L4B ZNF221 AC010336.1 CFH WAPL-DT SUMO3 PSMC2 CCNE2 TOP6BL AC008734.2 PRH1-PRR4 TARS2 AC009522.1 SLC30A6 GPN3 TUFM ATP13A1
DNAJC18 ENSG00000227775 PRAF2 NELFCD ENSG00000249372 AIRIM GDA C1QBP KDM6B ENSG00000244513 LINC01433 ENSG00000259867 H3P9 RNASET2 UBE2M ENSG00000265818 ENSG00000203546 MT-TV DPY19L3-DT SNX11 CRLF3 SCAF11 GPRACR SSTR5-AS1 KCNIP3
RPAP3 PITPNB EPHA3 ATP6V0CP3 TLE3 ATP6V1A ZNF667 AP001372.1 ENSG00000271215 SAP30BP BMS1 ENSG00000226912 PPP2R5D HIRIP3 HNRNPC SRPK2 LBH DUS1L AC008760.2 CAMSAP2 KCNN1 ATP13A4 SDHAF4 GLB1L TCF3
PXMP2 WDR81 IL17RD ZNF608 EXD1 KLHL42 ASB16-AS1 HIST2H2AA4 MACROH2A1 RTN4 MMS19 RNU4-2 EGFLAM-AS5 LRRC75B TSKU FAM81A PSMD7 ENSG00000272205 CBLB ENSG00000271547 ENSG00000258446 TM4SF1 ISL2 MIR4521 CSMD1
HEXB DAZAP1 EIF1AD DLG5 ZNF18 CCNYL7 SEPTIN7P13 ARRDC3-AS1 AC098934.4 ENSG00000224370 IZUMO4 HERC2P3 RPS6KA1 ENSG00000280571 STAMBP BMF AC069148.1 NIP7 NUP214 SSNA1 HNRNPAB KLLN GINS2 LOC124902629 CETN3
PITX3 ARHGAP24 EFHB CALCOCO1 ARHGAP15 CEP131 SRRM3 CACTIN CCNB1IP1 CPEB3 DXO PDRG1 OSBPL3 FOCAD-AS1 RAD51B STIMATE H2BC17 WDR73 MGAT5 ENSG00000126861 CLPX CNOT8 PUS7L NUP93-DT RPL17
SVBP KLHL41 ETS2 M6PR ZNF629 DENND1B RNF114 AC008764.6 OR4C14P RNU2-4P ZFAT PLEKHG4 ENSG00000275592 LINC01990 ITGA2-AS1 DOLPP1 ARID5A CANX FAM13A MRPS2 MAGEF1 TYSND1 NR3C1 EFNA4 ENSG00000261458
FZD2 VPS37C IMPA2 TEAD2 NFAT5 RUFY3 LTAP1 ENSG00000279939 RNF103-CHMP3 AC245014.1 AL049612.1 FTCD SLC22A31 NUDT15 GMPS ANKRD34A AC051619.8 RHBDF1 LINC01623 ENSG00000280734 ACTR1B ENSG00000258665 ZNF623 LINC02552 ALDH18A1
AC104984.2 ECD RIIAD1 ACVR2A MED16 WASL-DT MINK1 FGD6 ARHGAP21 PRPS2 DCP1A MAP2K6 MRPL34 TMEM41A EMC3 CHRNA7 LSM4 PAWR PEX19 ANKRD42-DT PDAP1 DENND1C HABP4 MON1A EEPD1
LRRC32 AC005703.1 FZD4-DT SBDSP1 ANXA2 NAALADL2 ENSG00000261759 TDRD12 ENSG00000250159 ABCF3 WNT10A DPY19L2P2 DRD3 PPFIA3 ALKBH7 ENSG00000180385 ENSG00000279660 FRMD8 TBC1D23 PPP4R3B NOLC1 SLC39A10 FIBP AMD1 LARS2
LOC124904154 ENSG00000235790 AC140847.1 ENTPD6 TLE1 HIP1 WARS1 RNU6-1201P RHNO1 AL023803.3 SNX12 CCL28 ASH2L AC022916.1 LINC02028 KCTD15 C9orf85 ARHGEF17 ANO8 DCDC1 ENSG00000259171 PRLR OR4C1P IFI6 RAET1L
PEMT SCFD1 RBM11P1 ENSG00000270775 GSTA4 AC109322.1 NPRL3 MBD6 RHPN1 RXYLT1 INTU CDC34 ENSG00000229582 TMPPE MT-RNR2 ZNF341 LINC00467 VCF2 NDUFB8 CETN3-AS1 ENSG00000254732 TSPAN31 OSBPL1A BACE1 PLOD1
TARS3 CEP57 VPS13B SLC1A6 TICRR CHCHD6 KHNYN PDXK ENSG00000279491 CAGE1 TCEA2 AMIGO2 RBM12B-DT ENSG00000260782 HRCT1 CSAD LNCOC1 BMERB1 C6orf62 TDRD10 KDM5C SLC35A2 AC093512.1 ARNT AL121987.1
HOXC10 RPGR JOSD1 IL4I1 FBXO7 PVT1 LHFPL5 ENSG00000272853 SLC7A8 ZNF394 NSMCE4A GALNT9 ENSG00000267395 STK11IP AP001160.2 BTBD1 CNTN1 ENSG00000269038 RIOX1 SLC71A2 TMT1A MCEMP1 AP000936.1 MAP3K6 RNVU1-3
ATMIN PHPT1 RNU6-1220P MS4A5 SNRPC AL603840.1 SDSL GNPNAT1 TOMM34 ABHD14A-ACY1 DYNLT2B HECW1 GDI2 ZSCAN29 FHIP2A AP005137.2 RBM45 C19orf47 MSANTD4 AC008608.2 ENSG00000230918 TRIM27 MAT2A STOML1 NALT1
SMIM7 NAB1 HSD11B2 PCLAF RRP7A PMF1-BGLAP GRPEL1 TCTA ENSG00000247570 PLEKHG5 RORC AC073842.1 RNU6-1150P MIDN MLLT3 MIR3178 AC018926.2 DUSP22 CENPA PARL LANCL2 ENSG00000197182 VRK2 VIM-AS1 CABLES1
BISPR RNF169 RPUSD1 LOC100132977 CDH12 SELENOP DCXR-DT CIAO3 ENSG00000276141 CDPF1 NALCN SYP TNFAIP1 MPZL2 USP7-AS1 SNX6 PDE7A H6PD LYST RNU6-885P GADD45B EDIL3 SYN2 PSMA2 KBTBD2
AC074212.1 BCL2L13 TEN1 RNA5SP359 SNRNP35 HSPA2 CTDSPL2 RNA5SP65 DHX16 GNB1L LINC01014 SELL UQCC5 CYFIP1 HOTAIRM1 ASB13 PRELID3A ENSG00000271495 NMT1 GINM1 INTS6 COX20 KDM2A ARHGEF12 MALSU1
AGGF1 ENSG00000262691 LINC02372 ENSG00000276771 METAP1D ROM1 SEC16A PGK1 NAA40 PNPLA2 RASSF2 SNORD60 PANO1 ENSG00000283411 AC114546.2 RNU6ATAC MAFA ZNF169 AC133550.3 NABP1 COQ8A ALKBH4 CTH CDK6 C19orf12
PSORS1C1 ENSG00000139323 ZFTRAF1 H3C9P CLIC4 RAB5B TUBB AL078645.1 RAB35 FDFT1 PDK1 IFIT3 DNMT1 HBAP1 UFD1 ADGRF5P1 ENSG00000259786 CRLF1 C8G MVB12A MIR638 ENSG00000234927 CMC4 QSOX1 SLC26A7
ENSG00000238166 DPF3 TRAPPC2 FRG1FP CYTH1 TMED5 RNU6-559P NMI MBD3L1 EXOSC2 SLC20A1 EPN3 PGAP4 CBX8 MRTFA RABEP2 FAM117A MIR7974 CD300LG PMF1 MAP3K10 SLC22A15 GAN SMAD5 EYA4
TENM2 ANKRD53 POLD4 NPR1 ZNF644 KIFC2 RAP1GAP VCP USP42 BAIAP3 AL138831.1 ATP6V1B2 ENSG00000238266 RPS10 ENSG00000186184 AP003174.1 ENSG00000280138 IFI44L PRPF8 AP001172.1 ANK2 NDUFS4 EPCAM SOD2 CTNNB1
ENSG00000278819 PDCD4 LINC02614 PAN2 AC128709.3 ENSG00000213604 JMY C3orf38 LMTK2 PRDM1 CEP350 CHERP PITPNA IRS2 SEPTIN7 SYT1 DEF8 ENSG00000259337 AC116036.2 GOLGA1 LINC01359 RBM39 MTERF4 ENSG00000256500 ENSG00000248121
EWSAT1 PGP ARRDC1-AS1 CRTAP NEK7 BCAS4 TEX30 RNA5S17 BFSP1 GULP1 AC018653.1 AC012442.2 RNF227 MRPS27 PPP1R15B MIR194-1 ZNF689 DCPH1 FOS ARID2 ENSG00000246889 ENSG00000267179 STYX ROPN1L ENPP3
AXDND1 STARD10 CMAHP KCNK5 TENT4B ZNF892 IMPDH1 MT-TC TMEM165 ENSG00000280354 TPRG1 H3P33 RANBP3-DT ATP6V1G2-DDX39B TPX2 ZNF770 SDC4 LOC124902453 INPP4A FAM193B ENSG00000253669 NIN LINC01410 SPECC1L RSRC1
TRAJ27 ENSG00000255560 DEFB124 CBX3 BLTP2 ZDHHC7 P4HA3 TTC16 STRBP LINS1 HDAC9 RAB3IP-DT VPS37A TACO1 MROH1 A2M DDX42 CDKN2AIP AC100791.2 LINC01778 ENSG00000279599 GUCD1 ANKRD37 UBXN4 RARB
UBE4A HPS6 LINC01348 TRAV41 GNL3 FAM53A OAT SACK1G AC008438.2 AC005912.2 MIR4512 SLCO4A1 SCYL3 DPH5 FBXO21 DDIT4L-AS1 RNU7-1 AC092117.1 MAP7 TFEC PCDH7 EXOSC5 ENSG00000228027 ALCAM PTTG1IP
DHODH AC135050.4 AZIN1 TOMM40L ZMIZ1 MEGF8 ENSG00000224063 SLC6A5 DENR RNU5F-1 ATF6 KLF10 METTL23 ARL2BP ENSG00000234680 SPATA2 CDK17 RBM3 FCGR1BP ENSG00000236900 SLC22A16 TSSK3 AC004825.2 MAOB MAST2
GPAT3 AC009509.2 ACOT7 PLEKHG1 PPRC1 AC135050.5 CNST ZFYVE19 RRP12 DNM2 GUSB TFRC CNNM3 EPPIN EFHC1 PORCN PLEC MAPDA BRI3BP PSMD14-DT AC069213.1 ISG20 FOXJ2 ENSG00000267952 TESMIN
MCMBP RBM26 PEX10 WDR55 MLST8 CD276 ENSG00000255513 B3GAT3 PIP5K1B ENSG00000248993 RIMKLB MAST1 ERN1 ATP1B3 TNFSF18 CCDC137 CTB-30L5.1 ANKRD11 DPM3 CTNND1 LINC02846 ZBTB4 VCL TTC32 ENSG00000260549
ANTXRL ENSG00000260908 RNF216 ENDOD1 RAB12 PTBP3 B3GALNT2 NDUFB9 FO680682.1 SNHG15 DSCR9 ANKRD12 ERCC2 OPLAH ENSG00000264834 SNHG5 AC015936.2 FAM217B RAB11B-AS1 MT-TH COQ7-DT ENSG00000275144 TNPO2 DNAL1 ENSG00000267147
ADAP2 AC064807.3 CBLL1 RNF20 MAPK8IP3 LRP11 EOGT AC019193.3 SOCS3-DT LMNTD1 NIPBL LINC01978 MIDEAS-AS1 AC134349.1 FERRY3 PDK4 BOD1 NRG4 PON1 DMTF1-AS1 PKHD1 NYNRIN ENSG00000268187 POMGNT1 DUSP11
HNRNPUL2 AADACP1 CCDC57 SEMA3C CCDC174 SLC17A6 SNORD3J PAPSS1 FBXO46 ABCB9 AL135905.1 YPEL4 LINC01252 ENSG00000277035 EME1 BZW2 NUDCD2 ZNF232 HES1 GNA12 ENSG00000144785 WHAMM CWF19L1 AL390066.1 SMIM5
ERLIN2 FNDC3A CCDC144CP ENSG00000158169 TMEM222 SIRAL1 ENSG00000270504 AC010913.1 ZNF768 ZNHIT2 ALDH3B1 HESX1 C19orf38 AL121672.3 TRCR1 GNA13 TUBE1 CNOT7 ENSG00000261553 ENSG00000243538 UBQLN4 AL033528.2 ENSG00000249332 KCTD11 TLE1-DT
CTSD CSGALNACT2 LCLAT1 POGK SF3B2 LINC01399 NENF ALG1 ENSG00000272994 KCNH6 LMNB1-DT ENSG00000272438 CLHC1 OR5AS1 SLC27A5 ITSN1 ENSG00000254673 PARP8 ENSG00000186268 THBS4-AS1 MIR4276 ENSG00000267340 NOL4L-DT SSR4P1 GAS1RR
ENSG00000260519 SULT1A2 PKMYT1 ENSG00000259685 SRBD1 LURAP1L-AS1 NASP GTSF1 GDE1 ACTG1 DANCR CNTFR-AS1 TRBV14 ENSG00000170919 ENSG00000256221 AGFG2 DERA AC003965.2 BLTP3A CTSK ENSG00000242073 STKLD1 GNB4 LINC01944 ENSG00000257097
AL020997.2 LINC00707 NRN1L CENPU ARRDC2 KRIT1 CA14 PDE11A MAP2K7 AC008572.1 LINC01005 MTCO1P54 CUL9 VPS11 PLAUR ENSG00000280363 CTSC ARL6IP1 ENSG00000283142 HMGB1P7 TPST2 SPOCK2 OTOAP1 VRK3 FER
CTU2 MED13 GTSE1-DT LOC101927702 RNA5SP146 RPUSD4 NR2E3 PPIB CTC1 ENSG00000254552 MIR100HG DHRS4-AS1 MIR4422HG MAST4 ATP5MGP3 DPP8 SCN4B CDH23 MIR3165 ENSG00000255294 ENSG00000248909 NF1P6 CIB4 DGUOK HDAC10
LXN ENSG00000224988 LIG3 HIVEP3 LINC02944 LOC124903931 RAD54L ENSG00000233117 SEPTIN10 AC009133.4 ENSG00000228933 ZNF624 SESN2 ICAM5 ADA ENSG00000214288 AC114488.3 AURKA SCARNA20 CPTP RNU6ATAC39P CEP162 CFL2 AC006504.7 LINC03122
ENSG00000261575 TSFM AL160313.1 TRPV3 PPL CCDC102B RHEX MGMT PTGFR MADD NDUFS6 CLDN1 ENSG00000268564 STARD8 TMPRSS9 LPAR5 KLRK1 AP001412.1 SAT1-DT PMP22 ENSG00000259545 STAU1 ENSG00000268279 LOC105375924 ENSG00000237380
ANKHD1-EIF4EBP3 ENSG00000263917 IDH1 RAB4B MT-TS2 ACSL4 VWC2L OR5M5P LINC02172 ENSG00000279332 CASP4 ZFP69B EML2 TEX261 ENSG00000242154 ENSG00000259827 TMCO1 AL049648.1 AC026458.2 NR4A3 NEU1 MCAT SYMPK ARL13B DNAJC9-AS1
PLOD2 HAUS8 ZBED3-AS1 P4HA1 FLJ46284 AC007403.1 TUT1 ARTN AL512274.1 ENSG00000235819 SKP1 ALG8 ENSG00000188185 SMYD2 ZFP91 ITPR1 ENSG00000229388 CEBPZ ENSG00000226803 ZNF697 ZNF688 CKAP2L GRHL1 MED14 TRIP11
EXOC7 EMC7 CABIN1 SLTM GPR176-DT ANKRD33BP1 ARHGAP18 GPX1 AL031848.2 CCDC148 SYT12 GPATCH11 BCL3 ENSG00000259316 EPC1-AS1 MRPL53 UBAP2L ASAH1 APRT AL357078.1 AC005342.1 AHCY DCN LOC124900291 NIFK
VN1R32P DNAJC25-GNG10 MIB1 LOC101928254 HHIP SAT1 LINC02518 SHANK2 ZNF714 ENSG00000233825 RNU7-134P AC011474.3 PTPN2 GPR137 ENSG00000248846 COX14 CFAP410 FOXA1 DPM1 TACC2 RPP25L RBP7 MIR548AW ENSG00000258017 A4GALT
YIF1B HID1 DNPEP POM121C APP-DT ENSG00000255198 KRAS RPL7L1 RNU5B-1 NCOA7-AS1 AC020558.1 DEPDC5 SULT6B1 ENSG00000275348 EIF6 ENSG00000279691 SUGCT RFC4 DENND3 ZSCAN30 PDS5B CRYL1 NIPAL2 RMDN2 LOC101929609
FAM162A MMAB ZFX NUP93 NPC1 WNK2 LLGL2 ENSG00000280232 OTUB2 PAFAH2 IRX5 KCTD17 THAP7-AS1 KIFBP VANGL1 PRIM1 ESYT3 PYGO1 UQCRBP2 IQCK RNF40 NELFE LINC02226 AGPAT4 AF129408.1
MPDU1-AS1 CYP39A1 CLNS1A ENSG00000276116 ZBTB12 PCF11 SLCO3A1 MIR2117HG PRKCI AC090912.1 RNF157-AS1 SLC16A13 OXSR1 LINC02868 CA5B IRGQ BTG3 ODAD1 LRRTM3 ENSG00000280893 ENSG00000226239 MSMO1 MGST2 HMGCS1 CCL24
ARID3B SRCAP TNS4 FHIP1A ZNF687 FAM174C FOSL2 UBR2 PIWIL2 EIF1B ENSG00000255234 GOLM1 COG5 DRC9 ENSG00000213303 GET4 RNF135 ENSG00000280129 TAX1BP3 LINC01525 ANKHD1 KCTD13 ENSG00000258941 STX16-NPEPL1 LOC101928053
LRRC14 H3P41 RAPGEF3 MIR4664 ATP6V1E1 TMEM175 LYPLAL1 UMODL1 DUX4L45 RNA5SP89 ITPRIP TAFA2 BTG3-AS1 SLC44A1 NRXN1 BCL7B ZNF84-DT ZNF558 LAMTOR5-AS1 SLC38A12 POLQ AC068594.1 ICE2 TP53BP1 TMEM70
RHOBTB2 ENSG00000279840 TMX4 STX2 NOP9 LINC02118 RBM27 CORO2A NOL12 ENSG00000257052 CCN5 EVPLL CASC11 AC100778.3 WDHD1 SSX2IP LOC124905092 ENSG00000277108 LFNG XPO5 ENSG00000234311 GNB2 HLCS CCDC86 SORBS3
SLC9D1 URM1 ENSG00000278895 EBPL SH2D2A ENSG00000253173 IKBIP ZBTB34 LAIR1 ENSG00000260899 FBH1 CNTN3 FAM43A DSN1 TMEM156 RNF44 ENSG00000279255 LINC02098 STYXL1 DEDD STX12 SNX10 THAP10 SLAMF7 SPOUT1
LOC100505942 ENSG00000181355 NXF1 BRD9 ENSG00000225760 ARHGEF10 FBXO31 BAX CKS2 DENND2D ENSG00000272896 ENSG00000242162 SHC4 UBE2L3 AAGAB OR5M3 AQP5 AC012313.7 WASHC5 EML1 SMCR8 MIR17HG APEX2 RN7SL736P NFS1
SNORA3C ENSG00000236307 AC104389.5 TMEM126B ATG3 CORO7 AC084398.2 HNRNPM DIP2B SPIN2A PROS1 HNRNPH2 SMC5 TAF1B SGO2 ENSG00000260213 SAMM50 ENSG00000227540 FAM234A AC002310.2 NBR1 DLAT EIF2AK3 EIF1AX MED18
ENSG00000267110 TTC31 GRK5 RNU5A-8P LMAN2 TRAV30 ENSG00000213999 IFT74 GRPR AC069185.1 TXNDC11 ARL3 BRF1 CAPRIN2 ENSG00000162840 KRT80 ENSG00000251396 LY6S-AS1 KPNB1 ZNF34 ENSG00000230555 C10orf95-AS1 ENSG00000263307 AC013480.1 DMGDH
LTA4H DNAJC12 ZBED8L ELOC EIF3G UQCRFS1-DT AL445237.1 MAP3K14 ANKRD33B ENSG00000227295 MT-TL2 SSB TGM2 AKAP8L REL LIG4 NPM3 ITGAM MIR4279 FAM111A-DT LOC124904769 ACP2 C9orf163 CTSS SH3KBP1
